# DBX2 (developing brain homeobox 2)

Organism: Homo sapiens
Source: ChEA3 tissue library, muscle
Content: genes co-expressed with the factor in samples of this tissue

Co-expressed genes (300):
RP11-59E19.3, SPATA16, RP11-1E11.2, GK2, AE000660.4, RP11-545J16.1, ZNF965P, CLEC6A, RP11-618I10.2, SLC17A3, CYLC1, CTC-499B15.1, FSHB, FRG2DP, RNASE9, RP6-22P16.1, UGT2B29P, USP8P1, OR5V1, ACTR3BP2, ZNF733P, MTCYBP20, TAAR2, MAGEB16, THAP12P5,
FCRL4, AC152010.1, RP11-626K17.5, TENT5D, OR5M7P, TSEN2P1, SERPINI2, MTND4P27, GXYLT1P3, SPATA31A5, MARK2P11, AC005609.2, OR5AM1P, RP11-448K10.1, NXF4, GALNTL5, CTAGE16P, PSMC1P13, ARHGAP42P3, TMPRSS3, MTND5P27, AC092646.1, ADIPOR1P1, LARP1BP1, HCFC2P1,
MTCYBP12, HTR2C, OR5H15, G6PC2, OR8J3, PGBD4P6, CFHR4, ZNF355P, OR5M2P, RP11-536C10.10, RP11-234B24.5, SPATA31D5P, RP11-747I9.1, RP11-521C20.1, MARK2P10, ZNF804B, RP11-51C14.1, OTP, GNL2P1, ADAM20P2, TERF1P2, MUC7, SALL1P1, LALBA, RP11-8L8.1,
MAGEB6B, TMEM207, GABRR3, CYP7A1, KRTAP24-1, DUX4L13, CTD-3233P19.8, RP11-64C12.3, SLC39A12, OR4A5, MTCYBP15, OR2L5, THAP12P4, AC000374.1, OR2H1, USP17L22, OR5D2P, SLITRK2, RP11-93O17.1, ZNF101P1, AC125634.1, NLRP5, RBPJP5, FBXO47, OR10T2,
USH2A, RP13-395E19.4, OR6C66P, ANAPC1P1, COL6A5, OR4C15, RP11-101E19.7, ENTHD1, RP1-274L7.4, SLC9B1P4, RAB28P3, AP000641.1, LUZP4, BRS3, AL672296.1, CHIAP2, OR6C70, TMPRSS15, LDHBP3, OR9K2, RSU1P2, ST18, C1orf87, RP11-341D18.2, GOLGA8F,
RP11-50O21.1, GOLGA2P1, OR4L1, KARS1P2, TRPC5, CYP4A22, ADGRG4, TCP11X2, SCML4, RP11-191H23.1, SLCO1B1, ARMC3, TMPRSS11A, ANKRD31, FMO10P, KYNUP3, TAF1L, DYNAP, TRPC7, TMPRSS11F, RP11-1134I14.2, LRTM3, RP4-791C19.1, AMER2, TOPAZ1,
EXD1, NPB, RP11-107P7.6, GOLGA8CP, OR52Y1P, MC2R, HSPA8P17, ARHGAP42P1, ZNF72BP, VN2R3P, PIWIL1, HRG, GOLGA6A, DLGAP2, VN1R92P, OR5BR1P, MTCO2P31, WDR87, HHLA1, UMODL1, RP11-331G2.6, ANKRD20A10P, XKR7, C18orf63, OR2W1,
MARK2P15, TMEM239, DMRT1, TTLL9, OR2AP1, BNIP3P41, SVOPL, CLLU1, RP11-790I12.3, CDH9, GUCA1C, CTD-2311M21.2, SSX3, GAPDHP56, GABRG1, AOX3P, AC105342.1, CSMD3, ADAM7, GAD2, ADAM18, ROCK1P1, USP17L9P, FCRL3, CFHR5,
RP11-560O20.1, TMEM248P1, PCSK5, GXYLT1P4, GABRG2, SLC34A1, SLC30A8, RP11-241F15.3, SLC15A5, NLRP9, ZNF571, TBC1D29P, RPF2P2, RAD51AP2, DCAF4L2, L2HGDH, GPRC6A, TPM3P9, RP5-828K20.1, ACSM2B, ADAM2, OTUD7A, GS1-54N10.1, TDRD15, GRID2,
CNGB3, GRM4, NPSR1, RP11-80F22.8, GRAMD4P3, SCN10A, PABPC1P8, ABCA13, GBP4, MORC1, RP11-557C9.1, ABCC13, DACH2, OR4A1P, MORC4, CYSLTR1, GNGT1, HSFY1P1, SLC9A4, DCDC1, TBX22, C4orf36, INO80C, GABRA6, ZSCAN30,
SLC25A3P1, OR10AE1P, TBC1D8B, BLOC1S6, CDH7, KLHL6, HTN1, RP11-249L12.1, CFAP54, AK4P5, TMEM45A, CHST9, OR14A16, ANKRD20A3P, PARP15, ST8SIA3, HORMAD2, SKINT1L, RFX4, UGT8, KPNA5, KCNH8, SSX6P, CUBNP1, FOXD4L5,
NLRP13, RGS13, MIPOL1, SRRM4, CFAP65, REDIC1, GRIN2B, TESPA1, REXO1L1P, STARD8, ASTN2, ZPBP2, CCDC125, DSG4, KLRD1, OR4F17, LDHAL6CP, KIAA1328, OFCC1, RP11-10A2.1, CTAGE12P, ZNF519, ORC4, MTND1P10, TOGARAM2
